# cellular response to iron ion starvation

Organism: Schizosaccharomyces pombe
Source: Gene Ontology annotations
Aspect: biological process
Evidence codes: EXP inferred from experiment; IBA biological aspect of ancestor; IEA electronic annotation; IGI genetic interaction; IMP mutant phenotype

Any process that results in a change in state or activity of a cell (in terms of movement, secretion, enzyme production, gene expression, etc.) as a result of deprivation of iron ions.

Genes annotated directly (7):
- fio1 (Fe transporter/Cu oxidase Fio1): involved in, IBA
- fra2 (iron-sensor Fra2): involved in, EXP PMID:37923140
- frp1 (Fe(3+)-chelate reductase Frp1): involved in, IMP PMID:8321236; IEA
- frp2 (ferric-chelate reductase Frp2): involved in, IEA
- shu1 (protein Shu1): involved in, IMP PMID:25733668
- sib1 (ferrichrome synthetase Sib1): involved in, IGI with sib2 PMID:20435771; IEA
- sib2 (ornithine N5 monooxygenase): involved in, IGI with sib1 PMID:20435771

Identifier: GO:0010106
Parent terms: is a cellular response to starvation; part of intracellular iron ion homeostasis
